# GO0051098 regulation of binding

Organism: Homo sapiens
Source: miEAA, miRWalk GO mature

microRNAs (32):
hsa-miR-130a-3p, hsa-miR-130b-3p, hsa-miR-146a-5p, hsa-miR-155-5p, hsa-miR-17-5p, hsa-miR-182-5p, hsa-miR-186-5p, hsa-miR-18a-5p, hsa-miR-192-5p, hsa-miR-193b-3p, hsa-miR-199a-5p, hsa-miR-19a-3p, hsa-miR-19b-3p, hsa-miR-200a-3p, hsa-miR-200b-3p, hsa-miR-20a-5p, hsa-miR-21-5p, hsa-miR-215-5p, hsa-miR-224-5p, hsa-miR-24-3p, hsa-miR-26a-5p, hsa-miR-301a-3p, hsa-miR-324-5p, hsa-miR-335-5p, hsa-miR-454-3p,
hsa-miR-483-3p, hsa-miR-484, hsa-miR-633, hsa-miR-652-3p, hsa-miR-744-5p, hsa-miR-92a-3p, hsa-miR-93-5p
